# carbohydrate derivative binding

Organism: Sus scrofa
Source: Gene Ontology annotations
Aspect: molecular function
Further genes annotated only to more specific terms: 1782
Evidence codes: IBA biological aspect of ancestor; IEA electronic annotation; ISS sequence or structural similarity

Binding to a carbohydrate derivative.

Genes annotated directly (2):
- FCN1 (ficolin (collagen/fibrinogen domain containing) 1): enables, IBA
- FCN2 (ficolin 2): enables, IBA; IEA; ISS

Genes annotated directly: enables, IEA (5):
GCKR, GFPT1, GFPT2, GPI, TREM2

Identifier: GO:0097367
Parent terms: is a binding
Child terms with annotated genes: lipopolysaccharide binding (40); nucleoside binding (5); glycosaminoglycan binding (103); chitin binding (8); galactoside binding (3); ribonucleotide binding (1587); purine deoxyribonucleotide binding (2); pyrimidine deoxyribonucleotide binding (1); sialic acid binding (13); lysophosphatidic acid binding (6); proteoglycan binding (23); glycolipid binding (16); fructose-6-phosphate binding (4); lipoteichoic acid binding (4); ADP-D-ribose binding (2); poly-ADP-D-ribose binding (5)
